# RNA phosphodiester bond hydrolysis (GO:0090501)

Organism: Danio rerio
Source: FishEnrichr library GO Biological Process 2018
Set type: genes annotated to a Gene Ontology biological process

Genes (12):
- nhp2 (NHP2 ribonucleoprotein homolog (yeast))
- dicer1 (dicer 1, ribonuclease III)
- cstf3 (cleavage stimulation factor subunit 3)
- ago3b (argonaute RISC catalytic component 3b)
- rnaseh1 (ribonuclease H1)
- clp1 (cleavage factor polyribonucleotide kinase subunit 1)
- pop1 (POP1 homolog, ribonuclease P/MRP subunit)
- pcf11 (PCF11 cleavage and polyadenylation factor subunit)
- wdr33 (WD repeat domain 33)
- rpp30 (ribonuclease P/MRP 30 subunit)
- pop7 (POP7 homolog, ribonuclease P/MRP subunit)
- cpsf1 (cleavage and polyadenylation specific factor 1)
